Organism: Homo sapiens
Source: Enrichr library ChEA 2022
Set type: target genes near binding peaks of a transcription factor in ChIP experiments
Resource: https://maayanlab.cloud/chea3/

Genes (150):
ABCB7, ACP2, ACY3, ADCY7, ADH6, ADORA3, AFF3, ANAPC1, ANG, APOBEC3B, APOL1, APOL2, APOL3, APOL6, ARID5B, ATP6V1G3, AZI2, BANK1, BCAP31, BIN2, BLNK, BTAF1, CA7, CARM1, CASP7,
CD37, CD74, CHMP1B, CHRNA6, CIITA, CLEC7A, CSTF2T, CTRL, CTSZ, DBF4B, DGKA, DHRS4, DNPEP, EBPL, EPSTI1, ETV6, FAM111A, FANCF, FKBP11, FLT3LG, FXYD7, GABPB2, GANC, GNA13, GORASP1,
GPR18, HERC1, HERPUD1, HLA-B, HLA-C, HLA-DRA, HOXC8, IFI35, IFIH1, IFIT2, IFIT3, IFIT5, INHBA, ITGA10, KLF12, LGALS8, LIPA, LMO2, LNPEP, LRRC27, LSP1, LSR, LY86, MEF2D, MOV10,
MPEG1, MS4A1, MX2, MYL4, NBN, NCF4, NEK8, NFKBIZ, NR1H3, OAS1, OAS3, PCNA, PDLIM2, PER1, PNKD, POLD4, PPFIBP1, PPFIBP2, PSMA3, PSMB10, PSMB8, PSMB9, PUS7, RNASE4, RPL27A,
RREB1, RTP4, RUNX1, SAMD9, SCAMP1, SCAMP4, SDSL, SECTM1, SLC15A3, SLC23A2, SLC25A30, SLC2A5, SMG7, SP100, SPAG9, SPG21, SPIB, SPTBN1, STAT2, SYTL1, TAP1, TAP2, TAPBP, TBC1D1, TBC1D4,
TBX1, TERF2IP, TLCD1, TLR4, TMEM116, TMEM62, TMEM87A, TOR1AIP1, TOR1AIP2, TREX1, TRIM21, TRIM38, TSLIG3B, TTC21A, UBC, UBE2L6, UMODL1, VPS13C, WBP4, WSB2, ZC3HAV1, ZCWPW2, ZFYVE26, ZNF41, ZNF490

Set: IRF8 22096565 ChIP-ChIP GC-B Human
Study: PMID:22096565
